NONHSAG047163
Homo sapiens, miEAA, NPInter precursor

microRNAs (3):
hsa-mir-30c-1 hsa-mir-411 hsa-mir-206
